Gene set: Gastroenteritis
Species: Homo sapiens
Database: Harmonizome dataset DISEASES Text-mining Gene-Disease Association Evidence Scores 2025
Description: A gastrointestinal system infectious disease that involves inflammation of the lining of the stomach and small and large intestines, which is caused by viruses, bacteria, or parasites. Chemicals and drugs also cause gastroenteritis. The symptoms include diarrhea, loss of appetite, nausea, vomiting, cramps, and discomfort in the abdomen. (Human Disease Ontology, DOID_2326)
Set type: disease
Association: gene-disease associations from automated text-mining of biomedical literature
Measurement: association by text-mining

Genes (867):
KIR2DL4, PRSS57, HBG1, SPECC1, SDSL, MRPL58, SH2D3A, STX2, SH2D3C, SDS, SPI1, CDK2AP1, ST8SIA2, FUT2, STX1A, CRP, IL10, ATP12A, ATP4A, IFNG, IL6, CD4, TNF, ALB, IL1B,
ASZ1, TLR4, LTF, CD8A, IL5, FUT3, BAG6, GPT, CXCL8, TLR5, IL4, CD300LF, ZNF185, PLOD2, IL17A, SLC11A1, HTRA1, ACE2, OCLN, CIAO2B, IFNB1, CTTNBP2, TLR2, IFNA1, IL18,
IL22, IL13, ERVW-1, SERPINB6, CPE, IL2, CD300LD, ERV3-1, ERVFRD-1, TLR3, NOD2, STAT1, SHMT2, GADD45G, IRF3, MYD88, CCL11, TJP1, INS, IL1A, CASP1, CCL26, SIGLEC8, LIPI, PRKCSH,
IFIH1, HSPD1, PXDNL, PXDN, TLR9, ACE, GUCY2D, CD248, EEF1A2, CCL2, ATG16L1, TGFB1, MUC2, NLRC4, TBL1X, FOXP3, ACTB, CSF2, MAVS, CASP3, CLDN1, NFKB1, CLDN7, GAPDH, MPO,
F2, DYNLT1, NOD1, RNASE3, EPX, ADCY10, TLR7, HP, IFNLR1, NR3C2, RNASE2, CDC42, CTRB2, CTRB1, GOLPH3, JUN, GPT2, CXCL10, LCN2, CBS, IFNAR1, REG3G, CKM, RNF112, TGM2,
CKB, F3, TFF3, LAMP1, TSLP, CKMT2, CKMT1B, LGALSL, CD19, CD46, CDH1, CCR9, TOR1A, GALE, LALBA, AKT1, CSF3, RAB5A, WHR1, CLPB, EIF2AK2, IL3, PIGR, GCG, CLDN2,
HECA, POMC, RAD51, IL15, FN1, ITGAM, CLPP, ITGAE, ISG15, PTPRC, GAST, TMPRSS2, DNAH8, ACKR2, FOS, CXADR, NFKBIA, CTRL, ACTA1, NLRP3, ITGAX, FIP1L1, REN, CCL5, IL33,
STAT3, IRF7, FCGR3B, PPP1CA, FCGR3A, F11R, MTOR, CLDN3, LRRC25, CD80, CCL4, LY96, SERPINA1, DPP4, ABT1, VAPA, CCL3, IRGM, PYDC1, GRPEL1, CAMP, STAT2, FUT1, NDUFA9, PTGS2,
C3, RNASEL, EEA1, OXA1L, CD86, MB, MDH2, RAG1, DEFB4A, FURIN, FABP2, TFRC, RPS23, AVP, MX1, ANPEP, TLR1, IFNA2, ITIH4, PIK3C2A, CAPN14, IFNL1, RAG2, CCL20, MADCAM1,
CD209, CYP27A1, EIF4G1, PLEKHM2, CXCL1, CCR3, S100A8, MYOM2, CHRDL1, SCN5A, CD40, CLPX, CYP3A4, TRAF6, PIK3CG, DEFA5, CPB2, OCA2, GP2, IL9, TLR8, JAK1, TAC1, TEP1, FFAR2,
PIK3CD, PIK3CB, VCL, IL7, HSPE1, CD40LG, HTATIP2, IFNA17, IRF1, TP53, TYK2, NTPCR, TBK1, CCK, BCL2, SIGIRR, PIK3CA, ITGB2, CASP8, ARFIP2, MLN, DHX58, CPB1, DSG2, CD27,
GCDH, SELL, CFTR, GSDMD, PYY, ADAMTS13, CALCOCO2, NLRP6, UBAC1, LCT, ICAM1, CCL24, TBX21, SLC5A1, IFNL2, IL5RA, IKBKG, IFNA4, SRC, PTGDR2, ALPI, PRF1, ACBD3, GCAT, CLDN4,
SLC9A3, NRL, IRF9, CWC15, IFNL3, JAK2, CYBB, CLEC7A, WDR7, IFNA5, TRPV1, TJP2, ZNF77, CD34, FFAR3, IFNA8, WASL, CD28, AIM2, IFNA13, IFNA14, IFNA6, IFNA10, IFNA7, IFNA16,
CTNNB1, IFNA21, RSAD2, CCR5, EGF, IL23A, RHOA, CLDN8, ATG5, MUC1, IL1R1, GUK1, SETBP1, RSPO1, CSN3, CXCL2, PRTN3, PNLIP, CYCS, PPIG, IL17F, RAI1, TRH, VIP, PDGFRA,
CD69, AOC1, HMOX1, SI, PI4KB, CTLA4, PIK3C3, CRH, PRG2, PPARG, RAB32, EID1, CSN2, RABIF, NCAM1, CGAS, SLCO6A1, CTSL, SERPINF2, HRH2, IPO5, IFNGR1, OPRM1, CXCL9, GOT2,
CCR7, SERPING1, MARVELD2, LTA, DEFB4B, IFIT1, HAMP, FCGRT, LGR5, CTSS, AHR, S100A12, AMY1B, SST, DIABLO, ELANE, MAPK3, PVR, MUC5AC, GPX2, CD44, NPR3, IKBKE, DENND2B, CCR6,
GPX8, NANS, GUSB, TACR2, GPX7, GPX6, KIT, CERS4, GPX5, CD55, DBT, TNFRSF1A, GPX3, LGALS8, CFH, LGALS1, AGT, PRRT2, GNPTAB, APP, EMD, ATP6V0C, TTR, EGFR, NELFCD,
SAA1, NAIP, B2M, TLR6, OSBP, IREB2, SAA2, AMY2A, IL7R, TNFSF13B, LEP, CCRL2, NR1H4, BECN1, VCAM1, VIM, STAT6, RPS19, SPINK1, TFCP2, RIPK2, HPRT1, AMY2B, EPO, CASP9,
TECR, MGAM, VIPR1, WAS, VWF, CCL17, EIF4E, LPO, IL10RB, IKBKB, C21orf91, HSP90AA1, SLC6A4, CCL25, STH, CXCL11, HLA-A, IRAK1, ANXA5, GHRL, IL23R, ESX1, TCF3, IGF1, CTSB,
IL2RG, FLII, CEACAM5, MUC4, CHUK, IL12RB1, TPI1, TIRAP, KNG1, CXCR3, SYK, HSPA4, RNGTT, MEFV, RIPK1, MMP9, DOCK8, HSP90AB1, TRAF3, NOG, CX3CR1, EIF4A2, HCAR2, MFGE8, CALM3,
BAX, NOS2, NPPB, PLG, IL10RA, RAB11A, ZNF79, ARHGEF26, C1QBP, ARF1, TNFSF15, IL4R, C1S, MYC, BDNF, PSEN2, CSF1, MMP11, TJP3, C4A, RHOG, SIGLEC1, CD68, RELA, PURA,
RNF103, NUCB1, MYH14, MBL2, HDAC9, C4B, HLA-DRB1, LBP, PTH, REG3A, LTB, SHF, SOCS1, IFNAR2, SLC26A3, CDH17, VPS41, MUC13, MME, CXCR4, G6PD, HLA-B, CTSD, CARD9, CALML6,
CALML4, CALML3, PYCARD, CELA1, CALML5, EEF2, NGF, BST2, CD1D, ATM, ARR3, GALP, EIF4A1, PIGA, PPT1, IL24, PABPC1, CP, ATG12, NLRP1, CD274, HADHA, GNPNAT1, GYPC, CR2,
JAK3, H6PD, CD52, MAPK8, THRA, ORM1, ENG, MXI1, LACTB, OAS1, CAV1, TKT, GGT1, MYBPH, TXN, CD63, CFB, GUCY2C, CFL1, BTK, GPBAR1, SUCO, GZMB, CHGA, RIPK3,
PFN4, PPP1CB, ENPEP, AFG1L, IL17C, CD38, PFN3, LSR, STAT5B, PKN1, LRBA, IFNGR2, NR1I2, LITAF, ESPL1, CELA3B, MX2, CCR2, FCGR2B, ULK1, CD59, VDAC1, TNNI3, MINK1, BPI,
ITGA4, IL17RA, CD2, CMA1, NEB, IFITM3, BCKDHA, ATG7, FCGR2A, EPYC, ACHE, DEFB1, CGN, PTGS1, CYP2D6, REL, PI3, UBE2I, OXT, NCR1, GUCA2B, IDO1, CHD7, IRF5, ARSH,
TREH, CFL2, GGTLC3, R3HCC1L, ORM2, TNFAIP3, NTSR1, CHIA, IL18R1, FASLG, IFI16, SERPINC1, NEU1, HSPA5, SOCS3, CSN1S1, SCN1A, BCL10, CYP2C19, IFNK, CEACAM6, EIF2AK3, ADA, SLC6A19, OAS2,
PRKACA, IFIT2, HLA-DQA1, THBD, RBCK1, FLG2, CD83, BCHE, GBP4, CPA3, GATA3, PTPRN, DNAJC28, SLC5A2, TPH1, G3BP1, CTSA, NCF2, WNT3A, XDH, CANX, SCAMP3, IFNE, PRKACG, SPIB,
SCN1B, RAB8A, PLEKHM1, OGA, SLAMF1, MLKL, SLC9C1, TMEM11, NCMAP, NOTCH2NLA, PRKACB, NAXD, PLA2G2A, CYP1A2, SIGLEC7, FAS, ICAM3, ARF6, SP100, MAPK1, ARSD, PNPT1, CALR, B3GAT1, CD36,
HADHB, CYP2C9, OASL, STAT5A, ALPP, PIKFYVE, HSPA8, GPKOW, TIMP1, M6PR, CD1C, IL1RN, CHIT1, SCT, TLR10, GLB1, RAB4A, NLRP12, HIF1A, GTPBP1, NUCLEOLIN, LYZ, CEACAM1, SLC15A1, FCGR1A,
KEAP1, RELB, FLG, CD5, SCARB1, SLC10A2, ADK, CFHR1, MAOA, GUCA2A, CXCL5, IRF8, FADD, IL6R, IFNW1, B4GALNT2, ANGPTL6, CASP7, HTR3A, TGFA, DEFA6, CEL, DHRS2, MUC5B, TFF2,
ERMAP, DUOX2, TNFRSF25, DGKE, SCARB2, DNM2, MET, NR3C1, TICAM1, TNFSF11, CREM, CFI, CREB1, HRH1, SLC2A2, ACADM, OPTN, NCF1, ODC1, SLC5A8, CALY, NTS, AOC3, YME1L1, CD276,
ATP7A, SELE, CPA4, LAP3, MAOB, SLC2A9, GAD2, BTNL3, MXRA8, SMPD1, ALPG, HMGB1, SUGCT, SCARA3, PPARA, BSG, MRC1, BCL2L1, IL11, STAG1, TRPT1, BTN2A2, ANO1, EIF2S1, VAPB,
STIM1, LGALS3, PFN1, IL26, FGF7, KLK11, CASP5, CPT2, IRAK4, DCP1A, NOTCH1, MAPK14, ABCG2, BTN1A1, DOCK1, BTN2A1, HAVCR1, BTRC, TMPRSS4, TNFRSF13B, CD81, GABARAPL1, OXCT1, PCBP2, SPPL2A,
BTNL8, DEFB103A, SLC22A12, POSTN, STC1, SELP, FAM3B, CCL19, XBP1, USP45, USP18, APOH, VASP, IL2RA, TRPA1, AIRE, ST8SIA4
